transient neonatal diabetes mellitus
Drosophila melanogaster, Alliance of Genome Resources disease annotations

A neonatal diabetes that is characterized by hyperglycemia during the neonatal period that remits during infancy but recurs in later life in most patients.

Identifier: DOID:0060334
Synonyms: DMTN; TNDM; TRANSITORY NEONATAL DIABETES MELLITUS
Parent terms: is a neonatal diabetes mellitus
Child terms with annotated genes: transient neonatal diabetes mellitus 3 (1); transient neonatal diabetes mellitus 2 (1)
Evidence codes: IEA electronic annotation

Associated genes (1):
- Sur (Sulfonylurea receptor): implicated via orthology, IEA based on Abcc8 (Mmu)

Further genes annotated to more specific terms (1):
Irk1
